RHPN2
Homo sapiens, miEAA, NPInter mature

microRNAs (71):
- hsa-miR-892a
- hsa-miR-922
- hsa-miR-92a-1-5p
- hsa-miR-497-3p
- hsa-miR-548a-5p
- hsa-miR-516b-3p
- hsa-miR-367-3p
- hsa-miR-3163
- hsa-miR-30b-3p
- hsa-miR-15b-3p
- hsa-miR-195-3p
- hsa-miR-199a-3p
- hsa-miR-335-3p
- hsa-miR-31-3p
- hsa-miR-548i
- hsa-miR-520g-3p
- hsa-miR-555
- hsa-miR-516a-3p
- hsa-miR-548c-3p
- hsa-miR-936
- hsa-miR-1-3p
- hsa-miR-371a-3p
- hsa-miR-206
- hsa-miR-592
- hsa-miR-376a-5p
- hsa-miR-656-3p
- hsa-miR-16-1-3p
- hsa-miR-643
- hsa-miR-363-3p
- hsa-miR-2115-3p
- hsa-miR-613
- hsa-miR-567
- hsa-miR-297
- hsa-miR-873-5p
- hsa-miR-559
- hsa-miR-33a-3p
- hsa-miR-491-3p
- hsa-miR-15a-3p
- hsa-miR-381-3p
- hsa-miR-505-3p
- hsa-miR-379-3p
- hsa-miR-92b-3p
- hsa-miR-299-3p
- hsa-miR-548w
- hsa-miR-557
- hsa-miR-203a-3p
- hsa-miR-520h
- hsa-miR-548h-5p
- hsa-miR-551b-3p
- hsa-miR-3129-5p
- hsa-miR-186-3p
- hsa-miR-100-5p
- hsa-miR-32-3p
- hsa-miR-328-3p
- hsa-miR-876-3p
- hsa-miR-300
- hsa-miR-222-3p
- hsa-miR-411-3p
- hsa-miR-25-3p
- hsa-miR-548d-3p
- hsa-miR-424-3p
- hsa-miR-548j-5p
- hsa-miR-548n
- hsa-miR-3121-3p
- hsa-miR-421
- hsa-miR-500a-3p
- hsa-miR-507
- hsa-miR-4307
- hsa-miR-577
- hsa-miR-548b-3p
- hsa-miR-199b-3p
